GO term: positive regulation of synaptic transmission, cholinergic
Species: Rattus norvegicus
Database: Gene Ontology annotations
Description: Any process that activates, maintains or increases the frequency, rate or extent of cholinergic synaptic transmission, the process of communication from a neuron to another neuron across a synapse using the neurotransmitter acetylcholine.
Identifier: GO:0032224
Synonyms: up regulation of synaptic transmission, cholinergic; up-regulation of synaptic transmission, cholinergic; upregulation of synaptic transmission, cholinergic
Parent terms: is a regulation of synaptic transmission, cholinergic; is a positive regulation of synaptic transmission
Regulates: positively regulates synaptic transmission, cholinergic
Child terms with annotated genes: positive regulation of acetylcholine secretion, neurotransmission (4)
Aspect: biological process
Evidence codes: IBA biological aspect of ancestor; IDA direct assay; IEA electronic annotation; IMP mutant phenotype; ISO sequence orthology

Genes annotated directly (9):
- App (amyloid beta precursor protein): involved in, IEA; ISO
- Ifng (interferon gamma): involved in, IDA PMID:1900518
- Lama2 (laminin subunit alpha 2): acts upstream of or within, ISO
- Musk (muscle associated receptor tyrosine kinase): involved in, IMP PMID:16870737
- Nalcn (sodium leak channel, non-selective): involved in, IBA
- Ngfr (nerve growth factor receptor): involved in, IMP PMID:18256260
- Tac1 (tachykinin, precursor 1): involved in, IDA PMID:17949415
- Tacr1 (tachykinin receptor 1): involved in, IMP PMID:17949415
- Uts2 (urotensin 2): involved in, IDA PMID:15944374

Further genes annotated to more specific terms (4):
- Slc18a3 (solute carrier family 18 member A3)
- Adora2a (adenosine A2a receptor)
- Htr2c (5-hydroxytryptamine receptor 2C)
- Tacr2 (tachykinin receptor 2)
